Organism: Mus musculus
Source: miEAA, miRPathDB GO Biological process mature

microRNAs (1):
mmu-miR-3062-5p

microRNA set: multicellular organism growth
